Gene list: regulation of helicase activity (GO:0051095)
Species: Caenorhabditis elegans
Database: WormEnrichr library GO Biological Process AutoRIF
Set type: genes linked to the term through PubMed papers that mention both

Genes (17):
- mog-1 (putative pre-mRNA-splicing factor ATP-dependent RNA helicase mog-1)
- ego-1 (RNA-directed RNA polymerase)
- let-765 (Protein strawberry notch homolog)
- lin-3 (EGF-like domain-containing protein;Protein lin-3)
- daf-16 (Forkhead box protein O)
- let-60 (Ras protein let-60)
- somi-1 (Zinc finger protein somi-1)
- daf-2 (Insulin-like receptor subunit beta;Protein kinase domain-containing protein;receptor protein-tyrosine kinase)
- lin-28 (Protein lin-28)
- cgh-1 (ATP-dependent RNA helicase cgh-1)
- ceh-32 (Homeobox protein ceh-32)
- cku-70 (Ku domain-containing protein)
- gmn-1 (Geminin homolog)
- fem-3 (Sex-determination protein fem-3)
- ekl-1 (Tudor domain-containing protein)
- drh-3 (Helicase ATP-binding domain-containing protein)
- lin-14 (Protein lin-14)
